ZNF787 (zinc finger protein 787)
Homo sapiens, ChEA3 tissue library, endocrine glands

Content: genes co-expressed with the factor in samples of this tissue

Co-expressed genes (300):
DOHH, TRMT61A, MAD2L2, TLCD3A, ERF, MEX3D, SF3A2, E2F1, TOR1B, CAVIN1, ILRUN, ZNF473, ELL, SLC35A2, LAMP2, YBX1, EIF4H, CDK2, PI4K2A, RCOR1, CLCF1, MCM7, ZNF155, ZSWIM4, GNG12,
ZNF35, SOCS4, PVR, BATF3, M6PR, SGPP1, ZFYVE1, SHOX2, YES1, DMRTA1, HES4, ARL13B, YWHAG, MAGEA2, RAB8B, GPR3, HIF1A, RRN3, KPNA4, KLHL26, MTPN, TRIM62, DYRK3, ODC1, USP36,
ALYREF, RBM24, PPP1R15A, PSMD8, ZNF878, ZNF670, MAGEA3, KLHL25, ZNF367, SLC3A2, MEX3B, ETF1, HMGB1P14, VPS18, C4orf46, NEU1, UBALD2, FERMT2, RNF114, ULBP3, B3GNT5, FBXO33, SLC19A2, MAGEC2, AL365181.1,
MEX3C, NFIL3, NUP58, RBM27, ZBTB11, SET, ZBTB9, HNRNPK, RRAGD, SEC61A2, ZNF887P, NCS1, PTGS2, IFRD1, TNPO2, TMEM201, LRRC8E, CABLES2, CDKN2AIP, NFKBIB, PGAP6, GBA1, CERS1, DCAF15, FANCB,
POLR3D, RP4-814D15.1, SLC9A6, COX6A1P2, MAPRE1, HASPIN, MAGEA2B, CDH24, NCR3LG1, TRPC4, MTND4P32, MMGT1, RAD23B, RFK, ARL5B, CSAG1, ASPHD1, MAGEA12, ADAT3, PSEN1, DDX20, BAZ1B, ATAD2, NOC2L, RLF,
CHD1, HACD2, HEXB, PNP, MTND5P26, PEA15, LRRC66, PPM1AP1, RHEB, ZNF668, PPT1, CEND1, TIPARP, CTU1, SLC7A5P2, GMEB2, AFG2B, BRI3, CTD-2561J22.2, THAP12P3, LRRC59, XRCC3, ZBTB34, NUFIP2, DTL,
LYPD1, TAF9, WDR49, H1-10, CDC42, GPNMB, RP11-1070B7.2, AC004980.10, ADCY10, AC002075.3, ZNF441, KYAT1, WNT16, CH507-236L23.2, CH507-338C24.2, GPR176, NUP153, DAPK3, ZNF625-ZNF20, ZNF695, PLAGL2, FOXD1, TBC1D22B, SH2B2, FEM1C,
PAICSP1, CFHR3, ZNF282, PLEKHF2, GATAD2A, RPRD1B, ARL8B, PHLDA2, PAGE2, RBL1, ZBTB6, AMD1, TWSG1, POM121, ELK1, URB2, MKRN2, EAF1, RPL21P121, RALGAPA1P1, ATG4D, PAQR3, CBL, RELT, PTGER2,
PRNP, SIRT6, FRAT2, RELB, MAPKAPK2, GJC2, ZNF300, LCORL, CYCS, TIFA, MED1, PPP1R18, NOP9, SLC25A1P5, QSOX2, EZH2, NXT2, MAGEA1, TUFT1, GAS2L3, GEM, TMEM59L, ONECUT2, ZNF146, SIX4,
GNL2, TPBG, ZNF433, NCAPG2, ZNF317, TMEM38B, TNFRSF12A, MED26, CTD-2540L5.9, C2orf66, ZBTB21, NEMP1, KLF10, TUBB2A, RPS6KA3, SMCR8, VCX3A, YTHDF2, TET1P1, ZNF281, CELF1, LRFN4, CLDND1, UBQLN1, GGN,
RP11-272L13.4, PTBP1, RP11-330M2.4, H2AX, CD70, GNRH1, HDGFL1, ADNP2, TFRC, AGFG1, UBE2E1, CTBP2P8, SLC6A8, RP11-30H9.1, RP11-156P1.2, TXLNG, RP11-235P11.1, RFX1, CCNT1, PTBP3, CDCA4, CHUK, E2F3, RFLNB, USP12,
ZNF823, RAD18, TNFSF9, REPIN1, RBM48P1, CDKN2B, ZNF680P1, POFUT2, DRC2, SLBP, AC073091.2, ALKBH1, MOB1A, ZNF628, KHDRBS3, RBM15, MXD1, SUCLA2P2, CTDP1, LIN54, RP11-959I15.1, CDC25A, ZDHHC18, TFAP2E, RP11-575G13.2
